Organism: Homo sapiens
Source: Probes & Drugs

Targets (4):
- ITGA2 (integrin subunit alpha 2): biochemical pActivity 6.67
- ITGB7 (integrin subunit beta 7): cellular pActivity 7.37
- ITGB1 (integrin subunit beta 1): biochemical pActivity 6.67
- ITGA4 (integrin subunit alpha 4): cellular pActivity 7.37

Compound: RO0270608
